microRNA set: BRD4
Species: Homo sapiens
Database: miEAA, NPInter mature

microRNAs (50):
- hsa-miR-1286
- hsa-miR-4271
- hsa-miR-892a
- hsa-miR-891a-5p
- hsa-miR-552-3p
- hsa-miR-362-3p
- hsa-miR-185-3p
- hsa-miR-521
- hsa-miR-760
- hsa-miR-4261
- hsa-miR-1228-3p
- hsa-miR-25-3p
- hsa-miR-1224-3p
- hsa-miR-211-5p
- hsa-miR-145-3p
- hsa-miR-3120-3p
- hsa-miR-455-3p
- hsa-miR-519e-3p
- hsa-miR-330-3p
- hsa-miR-765
- hsa-miR-324-3p
- hsa-miR-557
- hsa-miR-200a-3p
- hsa-miR-424-3p
- hsa-miR-507
- hsa-miR-548d-3p
- hsa-miR-4277
- hsa-miR-1306-3p
- hsa-miR-1260a
- hsa-miR-488-3p
- hsa-miR-491-3p
- hsa-miR-329-3p
- hsa-miR-600
- hsa-miR-1260b
- hsa-miR-9-3p
- hsa-miR-1914-3p
- hsa-miR-1252-5p
- hsa-miR-331-3p
- hsa-miR-877-3p
- hsa-miR-515-3p
- hsa-miR-3153
- hsa-miR-5195-3p
- hsa-miR-216a-3p
- hsa-miR-124-3p
- hsa-miR-608
- hsa-miR-141-3p
- hsa-miR-204-5p
- hsa-miR-890
- hsa-miR-548x-3p
- hsa-miR-4306
